SVEINSSON CHORIORETINAL ATROPHY
Homo sapiens, Enrichr library DisGeNET

Set type: genes associated with a disease
Resource: https://www.disgenet.org

Genes (58):
HSP90AA1, KLK3, TLR4, IDS, RNPC3, MLH1, YWHAE, GNAO1, RPE, IL1RN, MIR182, SLC5A8, VEGFA, ERG, IL6, CDR3, CYP1B1, IGFBP4, CCL5, ICOSLG, TMPRSS2, APOB, DSPP, TET2, APOD,
CXCL12, SF3B1, NCF1, HLA-DRB1, MAPK3, HLA-DQB1, FOXO3, CDKN2A, MSH2, MIR152, OPRM1, IFNG, HLA-DQB2, VKORC1, TNF, TERT, MGMT, CXCL5, EGF, PAFAH1B1, MRC1, GLI1, EGFR, ERBB2, BRCA1,
EPHB2, MAPK1, SLC23A2, CHEK2, TEAD1, RETN, ODC1, FOXO1
